Organism: Mus musculus
Source: Gene Ontology annotations
Aspect: molecular function
Evidence codes: IEA electronic annotation; ISO sequence orthology

Genes annotated directly (3):
- Capn7 (calpain 7): enables, IEA; ISO
- Chmp1b (charged multivesicular body protein 1B): enables, IEA; ISO
- Ist1 (IST1 factor associated with ESCRT-III): enables, IEA; ISO

GO term: MIT domain binding
Binding to a MIT protein domain. The MIT domain is found in vacuolar sorting proteins, spastin (probable ATPase involved in the assembly or function of nuclear protein complexes), and a sorting nexin, which may play a role in intracellular trafficking.
Identifier: GO:0090541
Parent terms: is a protein domain specific binding
